monoatomic cation channel activity
Macaca mulatta, Gene Ontology annotations

Enables the energy-independent facilitated diffusion of a monoatomic cation through a transmembrane aqueous pore or channel.

Identifier: GO:0005261
Synonyms: cation diffusion facilitator activity
Parent terms: is a monoatomic ion channel activity; is a monoatomic cation transmembrane transporter activity
Child terms with annotated genes: calcium channel activity (108); potassium channel activity (120); sodium channel activity (49); proton channel activity (31); voltage-gated monoatomic cation channel activity (137); temperature-gated cation channel activity (1); ligand-gated monoatomic cation channel activity (122); mechanosensitive monoatomic cation channel activity (8); osmolarity-sensing monoatomic cation channel activity (3)
Aspect: molecular function
Evidence codes: IBA biological aspect of ancestor; IEA electronic annotation; ISS sequence or structural similarity

Genes annotated directly (4):
- NALCN (sodium leak channel, non-selective): enables, IEA; IBA
- PKD2L1 (polycystin 2 like 1, transient receptor potential cation channel): contributes to, IEA | enables, IEA
- PKD1 (polycystin 1, transient receptor potential channel interacting): contributes to, IBA | enables, IEA
- SLC6A4 (solute carrier family 6 member 4): enables, ISS

Genes annotated directly: enables, IEA (29):
SCN4A, SCN5A, SCN3A, TRPM6, CACNA1G, ASIC3, TRPV2, MCOLN1, CACNA1H, MCOLN2, MCOLN3, TRPC6, SCN9A, TRPV3, TRPC4, SCN1A, SCN11A, P2RX1, PKD2, TRPM2, TRPM3, SCN2A, GRIN2A, TRPV4, ASIC1,
SCN10A, GRIN2C, SCN8A, CACNA1I

Genes annotated directly: enables, IBA (6):
- UNC80 (unc-80 homolog, NALCN channel complex subunit)
- CALHM5 (calcium homeostasis modulator family member 5)
- CALHM1 (calcium homeostasis modulator 1)
- CALHM3 (calcium homeostasis modulator 3)
- CALHM2 (calcium homeostasis modulator family member 2)
- CALHM4 (calcium homeostasis modulator family member 4)

Further genes annotated to more specific terms (282):
A0A1D5QMD2 A0A1D5QXE5 A0A5F7ZJD3 A0A5F7ZTZ8 A0A5F8AJS7 ABCC8 ABCC9 ANO1 ANO10 ANO6 ASIC2 ASIC4 ASIC5 ATP5F1A ATP5F1B ATP5F1C ATP5F1D ATP5F1E ATP5ME ATP5MG ATP5PB ATP5PD ATP5PF ATP6 ATP8
BEST2 BNIP1 CACHD1 CACNA1A CACNA1B CACNA1C CACNA1D CACNA1E CACNA1F CACNA1S CACNA2D1 CACNA2D2 CACNA2D3 CACNA2D4 CACNB1 CACNB2 CACNB3 CACNB4 CACNG1 CACNG2 CACNG3 CACNG4 CACNG5 CACNG7 CACNG8
CATSPER1 CATSPER2 CATSPER3 CATSPER4 CCDC51 CHRNA1 CHRNA10 CHRNA2 CHRNA3 CHRNA4 CHRNA5 CHRNA6 CHRNA7 CHRNA9 CHRNB1 CHRNB2 CHRNB3 CHRNB4 CHRND CHRNE CHRNG CNGA1 CNGA2 CNGA3 CNGA4
CNGB3 DONSON F6ZYK2 F7ALL9 F7GMK9 FAIM2 GHITM GRIK1 GRIK2 GRIK3 GRIK4 GRIK5 GRIN1 GRIN2B GRIN2D GRIN3A GRIN3B GRM7 HCN1 HCN2 HCN3 HCN4 HTR3A HTR3B HTR3C
HTR3E HUS1 HVCN1 ITPR1 ITPR2 ITPR3 KCNA1 KCNA10 KCNA2 KCNA3 KCNA4 KCNA5 KCNA6 KCNA7 KCNAB1 KCNAB2 KCNAB3 KCNB1 KCNB2 KCNC1 KCNC2 KCNC3 KCNC4 KCND1 KCND2
KCND3 KCNE3 KCNE4 KCNE5 KCNF1 KCNG1 KCNG2 KCNG3 KCNG4 KCNH1 KCNH2 KCNH3 KCNH4 KCNH5 KCNH6 KCNH7 KCNH8 KCNIP2 KCNJ1 KCNJ10 KCNJ11 KCNJ12 KCNJ13 KCNJ14 KCNJ15
KCNJ16 KCNJ2 KCNJ3 KCNJ4 KCNJ5 KCNJ6 KCNJ8 KCNJ9 KCNK1 KCNK10 KCNK12 KCNK13 KCNK16 KCNK17 KCNK18 KCNK2 KCNK3 KCNK4 KCNK5 KCNK6 KCNK7 KCNK9 KCNMA1 KCNMB1 KCNMB2
KCNMB3 KCNMB4 KCNN1 KCNN2 KCNN3 KCNN4 KCNQ1 KCNQ2 KCNQ3 KCNQ4 KCNQ5 KCNS1 KCNS2 KCNS3 KCNT1 KCNT2 KCNU1 KCNV1 KCNV2 LOC100425888 LOC114669859 LOC699117 LOC708234 LOC719678 LRRC26
LRRC38 LRRC52 LRRC55 MCU MRPS6 NOX5 OPRM1 ORAI1 ORAI2 ORAI3 OTOP1 OTOP2 OTOP3 P2RX2 P2RX3 P2RX4 P2RX5 P2RX6 P2RX7 PANX1 PANX3 PIEZO1 PIEZO2 PKD1L3 PKDREJ
PSEN1 RYR1 RYR2 RYR3 SCN2B SCN3B SCN4B SCNN1A SCNN1B SCNN1D SCNN1G SEC61A1 SLC24A1 SLC24A2 SLC24A3 SLC24A4 SLC24A5 SLC4A11 SLC7A11 SNAP25 STIM2 STING1 TMBIM1 TMBIM4 TMBIM6
TMC1 TMC2 TMCO1 TMEM150C TMEM175 TMEM37 TMEM38A TMEM38B TMEM43 TMEM63A TMEM63B TMEM63C TPCN1 TPCN2 TRAPPC1 TRPA1 TRPC1 TRPC2 TRPC3 TRPC5 TRPC7 TRPM1 TRPM4 TRPM5 TRPM7
TRPM8 TRPV1 TRPV5 TRPV6 TSPOAP1 ZACN ZNF319
